Cell type: Macrophage, Biliary tract
Species: Homo sapiens
Database: CellMarker 2.0
Cell Ontology: CL:0000235
Papers: Targeting tumor-associated macrophages and granulocytic myeloid-derived suppressor cells augments PD-1 blockade in cholangiocarcinoma. The Journal of clinical investigation 2020 (PMID 32663198)
Tissue: Biliary tract
Condition: normal

Marker genes (1):
- CD68 (CD68 molecule): experiment (PMID 32663198)
